Cell type: lymphatic endothelial cell, heart
Species: Homo sapiens
Database: Human Reference Atlas ASCT+B tables
Located in: cardiac muscle tissue of interatrial septum; left ventricle myocardium; cardiac muscle tissue of interventricular septum; right ventricle myocardium
Organ: heart

Gene markers (2):
- LYVE1 (lymphatic vessel endothelial hyaluronan receptor 1)
- PDPN (podoplanin)
